# platysma

Organism: Mus musculus
Source: Alliance of Genome Resources curated wild-type expression
Aspect: anatomical structure

Genes expressed here (2):
- Pitx2 (paired-like homeodomain transcription factor 2): (TS22, knock-in reporter) PMID:17166778; (TS28, knock-in reporter) PMID:17166778
- Aspn (asporin): (TS23, RNA in situ) PMID:11152695

Identifier: EMAPA:18190
Parent terms: part of panniculus carnosus group
